hematopoietic system disease
Homo sapiens, Harmonizome dataset DISEASES Text-mining Gene-Disease Association Evidence Scores

An immune system disease that has_material_basis_in hematopoietic cells. (Human Disease Ontology, DOID_74)

Set type: disease
Association: gene-disease associations from automated text-mining of biomedical literature
Measurement: association by text-mining

Genes (1645):
VWF, F2, EPO, SERPINC1, F8, F3, F5, FTL, FTH1, ADAMTS13, THPO, F9, PROS1, CSF3, JAK2, CD4, PF4, PIGA, TF, CSF2, HAMP, ITGA2B, MPL, CD34, FANCD2,
ALB, F7, IL5, ST8SIA2, TFRC, IL3, EPOR, BTK, STX2, FANCA, ITGB3, CD79A, CRP, G6PD, CYGB, THBD, FANCC, PKLR, HBB, MTHFR, GP9, RARS1, ALPP, ALPG, ALPL,
HP, HPR, STX1A, PLG, TNF, FIP1L1, IL2, IL6, PKM, CD19, HBA1, HBA2, CDAN1, GOT1, CD55, SEC23B, GOT2, IFNA1, HBG2, HBE1, HBD, CD59, CYB5A, CBLIF, IL11,
CD177, ANK1, POU2F3, FANCI, SLC4A1, PDGFRA, SERPINF2, MPO, SELP, ALAS2, TOP1, EPB41, BRIP1, CSF3R, FANCM, WAS, RPS19, PPBP, SPTB, IFNA2, ELANE, ZNF85, ITGAM, SCN2A, CFH,
RHD, APOH, TPMT, RNASE3, CD46, TMPRSS6, RHCE, C5AR1, HAX1, HLA-C, TFPI, NCAM1, FANCF, CD40LG, CD33, CP, SLC11A2, NAAA, CD5, COX5A, CCL11, MYH9, PLAT, ITPA, F12,
IL1B, EPX, IL4, GP1BA, KLF1, ACE, UGT1A1, B3GAT1, ANXA5, RUNX1, SERPIND1, CD52, FANCL, G6PC3, SAA1, SERPINE1, KITLG, ICAM1, SH2D1A, PGK1, NFE2, CABIN1, NT5E, FANCE, SLC19A2,
PTH, B2M, PDGFRB, TET2, GBA1, CYB5R3, SPTA1, CD38, HJV, BRCA2, HFE, ABO, ERBB2, ITGA2, F10, UGT1A6, GATA2, FOXP3, FN1, RAD51, GFI1, ADA, TRIM37, TCN2, TNFRSF13B,
SLC37A4, LYZ, MTOR, CCR3, KLK3, FANCG, GIMAP5, PCLAF, RPL11, ALAD, BCR, FLNC, KIT, IL2RA, RPS17, FCGR2A, CFHR1, SBDS, ATP4A, FLT3, CD7, GSR, ATP12A, PLEK, UROS,
CAT, GPI, HLA-A, PROC, CXCR4, BRCA1, SLX4, ABCB7, VCAM1, STAT6, GGT1, CD27, LTF, RPS24, SOD2, F13A1, EGFR, RNASE2, CXCL8, RPS14, ASRGL1, TYMS, TGFB1, DLL1, RPL35A,
CBL, POMC, CD63, TP53, AGO2, FASLG, TAFAZZIN, RPL5, ZFPM1, ITGAL, TFR2, CD36, FAAP24, FGFR1, ACP3, PALB2, CPB2, GPX1, JAK1, CD40, FAN1, GPX4, GPX5, STAT3, ALAS1,
LCK, KRAS, FUT4, CD69, DECR1, HEPH, DPYD, MGP, ASXL1, PRF1, PIK3C2A, VEGFA, F2R, INS, IL10, CMA1, IL1A, BCL2L1, ZNF185, IL7, KRT84, CD68, SCARB2, HRAS, SLC40A1,
CCL17, KNG1, SCARB1, JPT1, PROCR, SELE, SRC, TXNL1, AKT1, MBTPS1, CR1, FECH, AFP, RHAG, AP3B1, TPI1, NKX6-2, G6PC1, C3, TBX21, GATA1, USP1, CCL3, ANKRD26, NPTN,
HK1, CFHR3, GRB2, GATA3, CUBN, MB, HIF1A, SYK, RAG1, JAK3, NRAS, ITGA4, KRT83, HLA-DRB1, SSB, CD86, FDPS, GZMB, DHFR, RAD51C, MNX1, CXCL12, PRTN3, TSPO, LCAT,
CALR, CD47, ITK, TLR9, IL13, TNFRSF1B, SELL, NONO, FBXL20, CYCS, RPS26, UBE2T, GYPC, TLR4, GYPA, LYN, ETV6, PFKM, FCGR3A, ABL1, RAD18, EPB42, IGF1, IFNG, CASP3,
DKC1, CD44, PUS1, ERCC4, IFNB1, SEBOX, ATM, TNFSF13B, CSN1S1, RGMA, IL1RN, CCL13, MTR, GP6, BGLAP, IL7R, GAST, WDR48, STRA13, HPSE2, GGT2P, GSS, GSTA1, ERCC1, HLA-B,
CD22, SERPINA5, KEL, CD80, PTPRC, F13B, HMOX1, USB1, RAG2, MAEA, NPRL3, PLCG2, GLRX5, S1PR1, ACKR5, CCL2, CTLA4, MGAM, SLC35A2, A4GALT, NBEAL2, CYP3A4, TTR, HDC, MYH11,
FANCB, GSTA2, GP1BB, VPS13B, ABCB1, MASTL, DOCK8, IL31RA, PIDD1, SLC25A38, STOM, GSTA3, GSTA4, GFI1B, CDA, CCL24, F11, CD9, MUS81, TYK2, SLC17A5, TAF1, C5, THBS1, GUSB,
CFI, UNC13D, FCGRT, REN, GDF15, EPGN, HDAC9, RARA, DMTN, DNAH8, AHSP, SST, CDH3, PLAU, FCGR1A, BCL11A, CXCL10, BMP6, MMRN1, STAT1, IFNL3, TCN1, CHEK1, TLR2, IL6R,
BCHE, CEACAM8, VAV1, FCGR3B, CD48, DNTT, TLR7, TINF2, PTGDR2, CCL5, FAAP100, OR4F29, STX1B, CYB5R4, ESR1, PTGDS, CLC, TPH1, AICDA, BLOC1S6, AK2, UGT1A7, PTER, UGT1A9, RPS10,
CAMLG, CYB5R5, ITGAE, PCNA, IL21, CYB5R1, THY1, TXK, DNMT3B, BOC, ACO1, BLNK, FGF2, FOXG1, CYB5R2, VHL, PNP, PGF, AVP, IKBKG, CD109, TNFRSF13C, IL9, GSTM1, TERT,
SLC5A8, LCP2, BMX, NELFCD, CFB, IDH2, TNFRSF1A, SOCS3, ACHE, RAB27A, FLT1, MLX, HPS1, SORD, CHIC2, IDH1, MRE11, MMACHC, CHIT1, DNM2, HPX, SFXN2, CCL22, MATK, GYPE,
RPL26L1, FBL, SLC46A1, TSLP, SH2B3, RPL26, SHB, MAFG, LDHA, HRG, KLKB1, JUN, MIF, C4BPB, EGLN1, NOS3, ZNF77, MMP9, FGB, CXCL1, PPIG, YARS2, HSPG2, SRSF2, FES,
BAX, DGKE, ERCC2, CD24, APEH, CD58, PFN2, CD163, DDX11L8, DDX11, SERPINA1, CCL7, PTPN11, GCG, TIA1, PARP1, MMD, HBS1L, TYMP, WT1, LAT, CR2, CTSC, VIT, UGT1A3,
UGT1A8, HLA-DQB1, DCT, PPP2R3B, GCNT4, FBLL1, TAC1, GLS2, IGLV2-14, VKORC1, MS4A2, TNFSF10, ABCC2, OPLAH, DCLRE1A, MMUT, TMEM14C, PLA2G1B, GAPDH, GSTT4, C4A, GSTT1, MYB, MMP8, FXYD5,
VPS45, SIRPA, SMUG1, IDO1, PTGIR, IBA57, ALK, PER1, ERVW-1, NDUFS4, IGHV4-39, EPAS1, CYBRD1, UGT1A10, BCL2L11, LEP, PRKN, UGT1A5, RBM8A, UGT1A4, UBR1, TPRG1L, GGCX, AK1, EZH2,
OAT, HLA-DPA1, CAMP, LIG4, IVL, FYN, SLC5A7, H2AX, CASP8, NPM1, TRAC, ENO2, NDUFA5, GCNT1, BLM, MYD88, USE1, SFXN1, HTR3A, GSTP1, CTSG, CCR5, OSGEP, CFP, TBXA2R,
MAF, TREML1, CCL26, XRCC3, TTC7A, SMPD1, LPO, NUP98, FLNA, MAN2A1, ACTG1, CDKN2A, GNRH1, RAD50, STAT5A, AR, PRDX2, ATP6V0A2, RNASEH2A, NDUFS7, HMGA2, CENPS, FCGR2B, CDSN, LTA,
IGLV3-10, APOLD1, GART, PPARGC1B, OR10T2, CSF1R, TCIRG1, SPO11, RPS16, HADHA, LRBA, SRI, CD79B, REL, CCND1, CD276, SERPINB1, DCK, NT5C3A, BCL2, SZRD1, LEF1, RUNX1T1, DNAJA1, CYP2C8,
GCNT2, RNF112, TNNT2, ITGB2, SPHK2, PSMA7, CDC42, BCAM, BCL6, POLK, LCN2, DKKL1, EVPL, CCR7, RDH11, FERMT3, NR3C1, TSR1, IRF6, PLK1, KRIT1, PPP4C, EGLN2, DNMT3A, GLB1,
SERPINA10, ADD2, ACKR1, SELPLG, BBX, CALM1, CXCR2, CXCR3, TEC, CYP2C19, ACO2, PTGS2, BMP4, TXN, CALCA, PGM1, RASGRP2, EGLN3, CALM3, CALM2, SH3BP5, UBA52, IL5RA, U2AF1, IL4R,
AURKB, OR10K2, STAT5B, LGALS9, HLA-DRB4, FYB1, LARS1, IGLV2-8, TALDO1, CSF2RA, CYP2C9, LIN7A, SFXN4, PGR, LIG3, PRPS2, ESAM, CARD17P, RASA3, HSP90AA1, KLF2, NPS, SMIM3, SAMHD1, TCF3,
HBG1, RAC2, SLCO1B1, ANK2, PRRC2A, PDE4A, SPRYD3, IL18, S1PR5, HCK, PPIC, RNF25, CST3, RPS26P6, MMP25, CXCL9, HLA-DMA, PSMG3, PREB, ZMYM2, FKBP4, MYL9, NOP10, FCER2, ATR,
HRH2, FER, ATRIP, FEN1, EGR1, OR10R2, ZBTB16, TERF1, XPC, MUC5B, SIGLEC8, STX11, NF1, CUX1, SUMF2, TOP3A, KCNAB2, CLEC11A, IL2RG, RBMS2, NALF2, SLC25A37, DCLRE1C, MSH5, ABCG2,
CFHR4, GP5, UBE2H, ABCG8, HMGB1, H3-7, MGMT, SRY, NFKBIA, ANXA2, SFTPD, IKZF3, SIX3, UMPS, RPL7P32, EDN1, HBZ, H3-3B, H3-3A, SRGN, CA2, PAX5, STAC, ANGPT1, NBPF10,
IL17A, IREB2, CHGA, CTRL, TIMP1, NPPA, TAL1, GGNBP1, ACTB, MMP10, RAB3D, REV1, PGD, ITGAD, LRRC8A, ISM1, HCLS1, UGCG, S1PR3, PIK3CD, NPHS1, PTEN, PER2, CHIA, ZBTB32,
TBXAS1, TUBB1, ETS1, SOX6, SOCS2, SMAD5, CENPV, DAXX, CBFA2T3, DDX42, BRPF3, ISCA1, SNHG12, S100A10, TSR2, RET, ZC3H12D, TNFRSF18, TKT, PF4V1, RPS29, MAP6, IL15, SLC28A2, GRHL1,
ITGA5, HLA-DQB3, LRSAM1, SLC28A1, RASGRP1, YARS1, ALDOA, HMBS, ICAM4, PRKDC, CLEC4M, CD1C, STEAP3, LDHC, CHL1, SLC2A1, KLRD1, NFRKB, OR1L3, IGHV3-9, CT62, RCL1, HPRT1, RNF8, NOTCH1,
LHB, HLA-DRB5, ABCB10, RRM1, LYST, ELN, FAM20C, CDR1, ABCG5, PPCS, IL33R, HLA-E, AHSG, TAF7L, AZU1, ANKRD11, PRKG1, CYBA, KANK1, HSPA4, MCM8, XPA, RAI14, SPN, ENGASE,
SERPINB6, MIXL1, IGF1R, KDR, MAPK14, IFNA21, CYP2B6, MAFF, CD70, MVK, TLCD2, TSLIG1, CLTB, GAS6, ZNF135, NFAT5, IFNA17, APOB, EBF4, GSTM2, TPT1, FURIN, GPT, IGFBP3, PRPS1,
LAP3, GIMAP1, LHX2, JAM3, KLRK1, FLVCR1, SEC23A, IGLV9-49, B3GALNT1, CFHR5, RPL35, PPARG, BLVRB, SMAD4, SERPING1, CISH, EXOC6B, USF2, TREM1, STAT4, PYCARD, ANXA7, HABP2, SPARC, GAB2,
KMT2A, ENO3, CD6, CS, RABGGTA, ITSN2, TYRO3, MAD2L2, UGT2B7, CD83, XRCC1, PER3, SLC20A1, SEPTIN1, TLR8, MCFD2, DIABLO, HBQ1, SERPINA4, SFTPA2, CPOX, NHEJ1, FGF1, XIAP, H2BC13,
ADD3, IGLL5, MYSM1, LAMP1, LPL, PTPRD, SNN, TRIM21, TDO2, CYP1A2, WEE1, RER1, SEM1, ARG1, CXCL5, EIF2AK1, CD209, NHP2, CD3G, HLA-G, HAND1, GET1, IMPDH2, BMP2, NAT2,
SP110, HSF4, BPGM, FOS, MDC1, ITIH4, KIR2DL3, SPP1, ANO1, BIRC5, USP12, RHOD, CD8B, SLC35B2, TES, FGF23, IFNGR1, MTRR, HOXA11, LCT, GLYATL1, PTPN12, IGHV5-51, OSTM1, PTPN3,
CACNA2D4, HOXD13, ACVRL1, STXBP2, CD81, PAX2, GH1, FGD1, IGH, ZNF165, KIRREL3-AS3, MAFK, LRRC8E, PBK, APOA1, RPL36, SLC25A28, LBR, JAGN1, TAP1, TLR3, MTSS1, NOS2, MX2, CIAO1,
RPIA, PTGS1, MLH1, AHR, KNL1, MBL2, ALLC, CYP2E1, IBTK, SETD2, RAB27B, SNX5, SCGB1A1, NBPF8, SLC11A1, ADO, ALOX5, PHF12, ENPEP, STAB2, WRN, AQP1, FABP9, USP46, INTS7,
SPTAN1, RPL21, IFNL1, IMMT, MX1, LPA, MTX2, VIM, CLEC10A, MMP2, OSTC, WIPF2, HNF4A, HOXA9, PAPPA2, HPS3, ANGPT2, APOE, NPPB, WASH7P, SERPINB3, PATE1, IGLV3-9, TNFRSF4, GCNA,
UMOD, AHCY, HOXB4, TICAM2, ICAM3, PTK2, WASHC1, ATP2B4, C3AR1, ZBTB24, WASH6P, TOB1, MAPK8, RPS28, TMPO, AFF2, OSM, DDRGK1, SWAP70, SLAMF1, SEMA7A, AIRE, DHODH, CARTPT, APLF,
CSF1, SYP, HELT, STIM1, PAPPA, GMPS, CLEC1B, CCL21, VASP, SPHK1, OR52A4P, KRT7, PDGFB, GNAS, IL13RA1, TP63, SERPINB2, RPL7, TYR, SULT2B1, S100A9, CD53, MIR145, HPS4, CCL4,
CHRFAM7A, SHPK, L3MBTL1, RPS25, EPHX1, MDM2, CCR1, SLC29A1, KIF16B, CLEC3A, LBP, DNMT1, TRH, EVL, OR10K1, GIMAP4, IGKV1D-13, PMM2, MMAA, EMC3, DHX40, CLEC2B, PTPRN2, PGA3, PGA4,
RPS3, EXTL3, NDUFS2, COL18A1, PIM2, TNFSF8, HADHB, CBFB, NGF, WDFY2, LMAN1, IL12RB1, CSH2, HUS1, GPR65, NQO1, NDUFS3, SLCO1B3, PSMA2, ATP11C, TNC, NUMBL, SLC19A1, RPS15, CD84,
SLC26A8, UNG, RPL15, GSPT1, RPLP2, GARRE1, SLC26A7, RPL14, SRRD, PPP1R16B, C8B, CDIN1, ENPP3, TNFRSF8, SEC24B, SUCLA2, TAF3, GMCL1, RPS21, KCTD6, SUZ12, MEI1, RPL27, RPL23A, LIN37,
PYM1, RPL36AL, TOPBP1, RIOK2, ATAD5, EZH1, ZC3H18, SOX30, PCMT1, RPL39, PLA2G2A, GPR132, RPS2, RAD51AP1, RPL27A, RNF168, PSMC5, PSMC4, MUSTN1, JPH4, TELO2, LGALS13, CARD9, RPL8, EXD2,
SETBP1, GPX8, HELQ, RPS19BP1, SERINC5, MTHFD1, ADD1, ITPRID2, RPS4X, PSG3, ZMAT3, RPS6, REV3L, AADAC, CD164, XRCC2, MPI, PUS3, WDR43, RBSN, CD320, RMI2, FXN, RECQL, ICMT,
PGRMC1, GPR156, FGG, CLTCL1, PAXBP1, RPL38, RAD52, RPS7, CEBPE, GARS1, TIE1, RPL37, SLC19A3, PSMD4, SLC4A3, TRIO, FTCD, ISCU, BTC, SLC6A6, STOX1, COG8, MBD1, CFHR2, UNC45A,
GGT6, MLLT3, CSH1, GGTLC1, RPL10A, CCDC34, RPL9, LCTL, MCM9, GFUS, SFSWAP, IL17RA, EMC10, RPL31, B3GALT4, DESI2, PSMC3IP, PDXK, ORC4, PPP3R1, UBE2W, MVD, RNF144B, ARHGEF3, EME1,
RPL19, RECQL4, GGN, ERCC8, RPS4Y1, POLN, WRNIP1, HDAC7, FBXO31, PSG2, EPHB6, C4BPA, FGA, SLC44A2, CMC2, RPS15A, SEC13, RPLP1, IRAK2, UBE2B, KIF11, LSS, NSG1, CHMP1A, TMPRSS13,
CCNC, MED28, ERVFRD-1, C8orf34, RPL6, INSC, RPS23, ANO6, RMI1, SCAPER, UIMC1, CELSR3, RPL30, LLGL2, CATSPER2, ARL5C, ICOSLG, RAD9A, OR2Y1, TNP1, NOM1, PTBP2, PDCL2, GTPBP6, CARD6,
SF3B1, DMRT1, EXO1, KCNN4, IKZF1, IGLV1-47, RECQL5, ADAM12, CSDE1, IPO4, CPA3, RPL12, TUBB2B, NFATC2IP, ADA2, IMPA1, ZNF638, CLU, CABP5, GALNT9, RPS20, DNA2, PPP1R15B, FBXO21, MUC4,
TRHDE, EGOT, LIG1, XRCC4, NEIL1, MRI1, SUGCT, FRG1BP, RPL4, NDST1, SPHAR, DAND5, GTF2H3, CACNA1B, RHBDF1, DLG2, VNN1, GGNBP2, STK16, BHLHE22, MT2A, SERPINH1, UBE2N, FCER1A, PIGM,
ATCAY, UBE2D1, SLC25A40, RNF19B, PSMB3, SAXO6, CTBP1, ANKS1A, ENY2, CD180, RAD17, TRNT1, MID1, NDST3, ATP6V0E2, LMBRD1, MAGT1, DEFA4, MASP2, ZFP36L2, UNC119, DCTD, TIMD4, RPL3, USP11,
SACK1D, SLC25A10, SCX, MTHFD1L, MSH2, SLC37A2, HACL1, DOK3, YIPF4, SIGLEC10, FPR1, ETV7, PSMD14, GH2, DBP, IRF1, SEMG1, MTX3, PIGH, VPS33B, SPEN, STING1, CDC27, ERCC6, SPSB4,
ZNF274, COL1A2, NCKAP5, CUTA, RBM25, EP400, CAPN1, UROD, MPHOSPH6, MPP1, PALS2, HLA-DRB3, IFNA7, MIR190A, TPP2, PJA1, SLC14A1, ERCC5, CHEK2, MAPKAPK2, BMP1, KIF20B, ACTN1, SCAND1, TPK1,
CARD11, GAS2, USP9X, GAR1, HTN3, GGT5, RPA1, CDK12, FCN1, SLC35G5, LAMA5, RAD51D, TFEC, POU2AF1, ABCC1, NBL1, PGBD1, IL3RA, CSNK2A2, VTI1B, DSC3, CD2, MDH2, GGT7, PRKG2,
CYP2D7, ICOS, RPS27A, KLK7, TOP2B, GHRL, HAVCR1, ATP4B, SSBP2, XRCC6, SLC37A3, OLA1, ACSL6, FGF7, POT1, KLK12, SCO2, POLR1C, ACBD5, MAMDC4, CYS1, RPS18P12, RPS18, CYP2D6, MED29,
SLC5A6, SETD1B, PLOD1, RBM15, PTGDR, FCN3, MPP7, MYLIP, SACK1H, MAPK10, KIF5B, CYP2A6, FUCA2, THYN1, PRKAG1, PMEL, PGP, FGF4, B3GNT3, HOXB13, SPPL2B, CCR8, FCRL4, APCS, TGFA,
CTPS1, GIMAP8, CGA, RPL7A, LUZP6, RAP1B, NCK1, ROMO1, DPM2, RPL29, ADAM2, TIMM8A, GPX2, DCAF5, IGHV3-13, PAFAH1B2, MST1R, NUDT9, CSNK2A1, FOLR1
